oxidative phosphorylation uncoupler activity
Rattus norvegicus, Gene Ontology annotations

Enables the transfer of protons from mitochondrial intermembrane space into mitochondrial matrix, dissipating the proton gradient across the mitochondrial inner membrane established by the electron transport chain during the oxidative phosphorylation (proton leak). Proton leak uncouples the processes of electron transport/proton generation and ATP synthesis.

Identifier: GO:0017077
Parent terms: is a transmembrane transporter activity
Aspect: molecular function
Evidence codes: IBA biological aspect of ancestor; IDA direct assay; IEA electronic annotation; ISO sequence orthology; ISS sequence or structural similarity

Genes annotated directly (5):
- Slc25a4 (solute carrier family 25 member 4): enables, ISS; ISO
- Slc25a5 (solute carrier family 25 member 5): enables, ISS; ISO
- Ucp1 (uncoupling protein 1): enables, IDA PMID:16451125; IDA PMID:22952235; IBA; IEA; 1 more
- Ucp2 (uncoupling protein 2): enables, IBA
- Ucp3 (uncoupling protein 3): enables, ISO

Shown not to apply (1):
- Ucp3 : enables, ISO
